# Ovarian Cysts

Organism: Homo sapiens
Source: Comparative Toxicogenomics Database

Marker or mechanism genes (40):
- MS4A1 (membrane spanning 4-domains A1): PMID 21239663
- BOLA-DRA: PMID 21239663
- AGTR2 (angiotensin II receptor type 2): PMID 21239663
- TIMD4 (T cell immunoglobulin and mucin domain containing 4): PMID 21239663
- PRKN (parkin RBR E3 ubiquitin protein ligase): PMID 21239663
- GPR34 (G protein-coupled receptor 34): PMID 21239663
- RPL5 (ribosomal protein L5): PMID 21239663
- MAGOHB (mago homolog B, exon junction complex subunit): PMID 21239663
- NFKB1 (nuclear factor kappa B subunit 1): PMID 21239663
- MADCAM1 (mucosal vascular addressin cell adhesion molecule 1): PMID 21239663
- TMBIM4 (transmembrane BAX inhibitor motif containing 4): PMID 21239663
- IARS2 (isoleucyl-tRNA synthetase 2, mitochondrial): PMID 21239663
- ATP6V0D2 (ATPase H+ transporting V0 subunit d2): PMID 21239663
- PEX14 (peroxisomal biogenesis factor 14): PMID 21239663
- NMT2 (N-myristoyltransferase 2): PMID 21239663
- IGG1C: PMID 21239663
- PLA2G2D1: PMID 21239663
- CYP17A1 (cytochrome P450 family 17 subfamily A member 1): PMID 18645707
- TMOD1 (tropomodulin 1): PMID 21239663
- CACNB3 (calcium voltage-gated channel auxiliary subunit beta 3): PMID 21239663
- UOX (urate oxidase (pseudogene)): PMID 21239663
- NXPH2 (neurexophilin 2): PMID 21239663
- FGD2 (FYVE, RhoGEF and PH domain containing 2): PMID 21239663
- GKN1 (gastrokine 1): PMID 21239663
- PTGS1 (prostaglandin-endoperoxide synthase 1): PMID 21239663
- C1QB (complement C1q B chain): PMID 21239663
- GABRA1 (gamma-aminobutyric acid type A receptor subunit alpha1): PMID 21239663
- AMELY (amelogenin Y-linked): PMID 21239663
- BOLA-DQB1: PMID 21239663
- PTGER4 (prostaglandin E receptor 4): PMID 21239663
- CFD (complement factor D): PMID 21239663
- MFAP2 (microfibril associated protein 2): PMID 21239663
- NR2F1 (nuclear receptor subfamily 2 group F member 1): PMID 21239663
- TMEM59L (transmembrane protein 59 like): PMID 21239663
- BOLA-DRB3: PMID 21239663
- ANG (angiogenin): PMID 21239663
- COL11A1 (collagen type XI alpha 1 chain): PMID 21239663
- IHH (Indian hedgehog signaling molecule): PMID 21239663
- SFRP4 (secreted frizzled related protein 4): PMID 21239663
- CDH3 (cadherin 3): PMID 21239663

Identifier: MESH:D010048
